Gene list: porphyrin-containing compound biosynthetic process (GO:0006779)
Species: Danio rerio
Database: FishEnrichr library GO Biological Process 2018
Set type: genes annotated to a Gene Ontology biological process

Genes (16):
- tmem14ca (transmembrane protein 14Ca)
- uros (uroporphyrinogen III synthase)
- snx3 (sorting nexin 3)
- hmbsa (hydroxymethylbilane synthase a)
- atp5if1a (ATP synthase inhibitory factor subunit 1a)
- slc22a5 (solute carrier family 22 member 5)
- alas2 (5'-aminolevulinate synthase 2)
- isca1 (iron-sulfur cluster assembly 1)
- slc25a39 (solute carrier family 25 member 39)
- hmbsb (hydroxymethylbilane synthase, b)
- atp5if1b (ATP synthase inhibitory factor subunit 1b)
- cox10 (cytochrome c oxidase assembly factor heme A:farnesyltransferase COX10)
- urod (uroporphyrinogen decarboxylase)
- alad (aminolevulinate dehydratase)
- iba57 (iron-sulfur cluster assembly factor IBA57)
- fech (ferrochelatase)
